GAD Gene-Disease Associations
Organism: Homo sapiens
Source: Harmonizome
Gene-disease associations curated from genetic association studies

prostate volume/histology endocrine patterns: CYP17A1, KLK3, SRD5A2
  disease cluster belonging to disease group aging (Genetic Association Database)
body mass; muscle testing: ESR1
  disease cluster belonging to disease group metabolic (Genetic Association Database)
carcinoma, basal cell; carcinoma, squamous cell; skin basal cell carcinoma; skin neoplasms; squamous cell carcinoma: ERCC2, TP53, TP53BP1, XPA, XRCC1
  disease cluster belonging to disease group cancer (Genetic Association Database)
cleft palate; prenatal exposure delayed effects: ADH1C
  disease cluster belonging to disease group developmental (Genetic Association Database)
proteinuria: ACE, GSTM1, GSTT1
cataract; exfoliation syndrome; glaucoma; glaucoma, open-angle: LOXL1
  disease cluster belonging to disease group vision (Genetic Association Database)
liver steatosis, hepatitis c virus-related; steatohepatitis, nonalcoholic: PPARA
  disease cluster belonging to disease group other (Genetic Association Database)
schizophrenia; psychoses; aggressive behavior; verbal fluency: HTR2A, MAOA, SLC6A4
  disease cluster belonging to disease group psych (Genetic Association Database)
hepatitis c; hepatitis c, chronic; substance abuse, intravenous; viremia: HLA-A, HLA-B, HLA-C, HLA-DQA1, HLA-DQB1, HLA-DRB1
  disease cluster belonging to disease group infection (Genetic Association Database)
obesity, abdominal; weight loss: ACE
  disease cluster belonging to disease group metabolic (Genetic Association Database)
tuberculosis; esophageal cancer: GSTM1, GSTT1, NAT2
  disease cluster belonging to disease group cancer (Genetic Association Database)
cervical intraepithelial neoplasia; papillomavirus infections: TP53
  disease cluster belonging to disease group infection (Genetic Association Database)
alcoholism; cocaine-related disorders; tobacco use disorder: CHRNA5
  disease cluster belonging to disease group chemdependency (Genetic Association Database)
folic acid deficiency; fractures, bone; osteoporosis, postmenopausal; riboflavin deficiency: MTHFR
  disease cluster belonging to disease group metabolic (Genetic Association Database)
corneal dystrophies, hereditary; hereditary corneal dystrophy; hernia, abdominal: ZEB1
  disease cluster belonging to disease group vision (Genetic Association Database)
heart failure; inflammation; ventricular dysfunction, left: HSPA1B
  disease cluster belonging to disease group cardiovascular (Genetic Association Database)
burns; sepsis; systemic infection: CD14, IL10, IL6, LBP, TLR4, TNF
  disease cluster belonging to disease group infection (Genetic Association Database)
triglycerides; lipoprotein: LPL
  disease cluster belonging to disease group metabolic (Genetic Association Database)
retinal degeneration; retinitis pigmentosa: FSCN2
  disease cluster belonging to disease group unknown (Genetic Association Database)
colorectal neoplasms; rectal neoplasms; sigmoid neoplasms: NAT2
  disease cluster belonging to disease group cancer (Genetic Association Database)
leishmaniasis, cutaneous; leishmaniasis, mucocutaneous; mucocutaneous leishmaniasis: CCL2, CCR5
  disease cluster belonging to disease group infection (Genetic Association Database)
sjogren's syndrome; purpura: IFNG, IL13, IL4
  disease cluster belonging to disease group immune (Genetic Association Database)
myocardial infarction; sudden cardiac death: GP1BA, ITGA2
  disease cluster belonging to disease group cardiovascular (Genetic Association Database)
fetal membrane rupture: MMP9
  disease cluster belonging to disease group other (Genetic Association Database)
serum lipid parameters: GSTM1, GSTT1
  disease cluster belonging to disease group metabolic (Genetic Association Database)
thalassemia: F5, HBA1, HBB, HBE1, HLA-DQB1
  OMIM mapping confirmed by DO. [LS]. (Human Disease Ontology, DOID_10241)
lipoprotein level: APOB, IL10, IL1B, LTA
  disease cluster belonging to disease group metabolic (Genetic Association Database)
fetal diseases; fetal growth retardation; hypertension induced by pregnancy; hypertension, pregnancy-induced; intrauterine growth retardation; pre-eclampsia; pregnancy complications, hematologic; thrombophilia: F2, F5
  disease cluster belonging to disease group unknown (Genetic Association Database)
thyroid cancer; hirschsprung's disease: RET
  disease cluster belonging to disease group cancer (Genetic Association Database)
athletic injuries; brain concussion;: APOE
  disease cluster belonging to disease group unknown (Genetic Association Database)
